# TG(18:2(9Z,12Z)/22:4(7Z,10Z,13Z,16Z)/20:4(8Z,11Z,14Z,17Z))

Organism: Homo sapiens
Source: Harmonizome dataset HMDB Metabolites of Enzymes
Set type: metabolite
Association: protein-metabolite associations by manual literature curation
Measurement: association by literature curation

Genes (34):
MOGAT3 CETP DGAT2 MTTP PNPLA3 CPT2 APOA5 PNLIPRP2 CPT1A APOB PNPLA4 DGAT1 P4HB APOA1 CPT1B MOGAT1 LIPG LIPC PLB1 APOC3 SLC27A1 LPL MGLL APOA4 CES1
LIPE LIPF MOGAT2 CEL CD36 LIPA PNLIPRP1 APOE PNLIP

Link: http://www.hmdb.ca/metabolites/HMDB52721
